# epileptic

Organism: Homo sapiens
Source: Harmonizome dataset GeneRIF Biological Term Annotations
Set type: biological term
Association: gene-biological term associations from literature-supported statements describing functions of genes
Measurement: association by literature curation

A brain disorder characterized by episodes of abnormally increased neuronal discharge resulting in transient episodes of sensory or motor neurological dysfunction, or psychic dysfunction. These episodes may or may not be associated with loss of consciousness or convulsions.. A disorder characterized by recurrent episodes of paroxysmal brain dysfunction due to a sudden, disorderly, and excessive neuronal discharge. Epilepsy classification systems are generally based upon: (1) clinical features of the seizure episodes (e.g., motor seizure), (2) etiology (e.g., post-traumatic), (3) anatomic site of seizure origin (e.g., frontal lobe seizure), (4) tendency to spread to other structures in the brain, and (5) temporal patterns (e.g., nocturnal epilepsy) (MeSH).|A disorder characterized by recurrent seizures (Experimental Factor Ontology, EFO_0000474)

Genes (82):
- ABAT (4-aminobutyrate aminotransferase)
- ABCB1 (ATP binding cassette subfamily B member 1)
- ABCC2 (ATP binding cassette subfamily C member 2)
- ADGRV1 (adhesion G protein-coupled receptor V1)
- ARX (aristaless related homeobox)
- ATP1A2 (ATPase Na+/K+ transporting subunit alpha 2)
- BDNF (brain derived neurotrophic factor)
- CACNA1A (calcium voltage-gated channel subunit alpha1 A)
- CACNA2D2 (calcium voltage-gated channel auxiliary subunit alpha2delta 2)
- CASR (calcium sensing receptor)
- CD34 (CD34 molecule)
- CDK5 (cyclin dependent kinase 5)
- CDKL5 (cyclin dependent kinase like 5)
- CHD2 (chromodomain helicase DNA binding protein 2)
- CHRNA4 (cholinergic receptor nicotinic alpha 4 subunit)
- CNR1 (cannabinoid receptor 1)
- CREB1 (cAMP responsive element binding protein 1)
- CST3 (cystatin C)
- CYP19A1 (cytochrome P450 family 19 subfamily A member 1)
- CYP2C19 (cytochrome P450 family 2 subfamily C member 19)
- CYP2C9 (cytochrome P450 family 2 subfamily C member 9)
- CYP3A5 (cytochrome P450 family 3 subfamily A member 5)
- DLGAP2 (DLG associated protein 2)
- DNM1 (dynamin 1)
- DOCK7 (dedicator of cytokinesis 7)
- EPM2A (EPM2A glucan phosphatase, laforin)
- GABBR1 (gamma-aminobutyric acid type B receptor subunit 1)
- GABRG2 (gamma-aminobutyric acid type A receptor subunit gamma2)
- GHRL (ghrelin and obestatin prepropeptide)
- GJA1 (gap junction protein alpha 1)
- GJB1 (gap junction protein beta 1)
- GLUL (glutamate-ammonia ligase)
- GNAO1 (G protein subunit alpha o1)
- GRIA2 (glutamate ionotropic receptor AMPA type subunit 2)
- GRIN2A (glutamate ionotropic receptor NMDA type subunit 2A)
- GSN (gelsolin)
- GSTA1 (glutathione S-transferase alpha 1)
- GSTM1 (glutathione S-transferase mu 1)
- HCN1 (hyperpolarization activated cyclic nucleotide gated potassium channel 1)
- HLA-B (major histocompatibility complex, class I, B)
- INSR (insulin receptor)
- KCNQ2 (potassium voltage-gated channel subfamily Q member 2)
- LAMB1 (laminin subunit beta 1)
- LGI4 (leucine rich repeat LGI family member 4)
- MT-ND1 (mitochondrially encoded NADH dehydrogenase 1)
- MTHFR (methylenetetrahydrofolate reductase)
- MUSK (muscle associated receptor tyrosine kinase)
- NAT2 (N-acetyltransferase 2)
- NECAP1 (NECAP endocytosis associated 1)
- NES (nestin)
- NFE2L2 (NFE2 like bZIP transcription factor 2)
- NHLRC1 (NHL repeat containing E3 ubiquitin protein ligase 1)
- NUCB2 (nucleobindin 2)
- OPRM1 (opioid receptor mu 1)
- PANX1 (pannexin 1)
- PCDH19 (protocadherin 19)
- PIGA (phosphatidylinositol glycan anchor biosynthesis class A)
- PIGO (phosphatidylinositol glycan anchor biosynthesis class O)
- PLCB1 (phospholipase C beta 1)
- PNOC (prepronociceptin)
- PNPO (pyridoxamine 5'-phosphate oxidase)
- PRL (prolactin)
- PRRT2 (proline rich transmembrane protein 2)
- PVALB (parvalbumin)
- RALGAPA1 (Ral GTPase activating protein catalytic subunit alpha 1)
- RPS6KA2 (ribosomal protein S6 kinase A2)
- SCN1A (sodium voltage-gated channel alpha subunit 1)
- SCN2A (sodium voltage-gated channel alpha subunit 2)
- SCN3A (sodium voltage-gated channel alpha subunit 3)
- SCN8A (sodium voltage-gated channel alpha subunit 8)
- SLC13A5 (solute carrier family 13 member 5)
- SLC25A22 (solute carrier family 25 member 22)
- SLC35A2 (solute carrier family 35 member A2)
- SLC6A11 (solute carrier family 6 member 11)
- STIM1 (stromal interaction molecule 1)
- STIM2 (stromal interaction molecule 2)
- STXBP1 (syntaxin binding protein 1)
- SYN1 (synapsin I)
- SYNGAP1 (synaptic Ras GTPase activating protein 1)
- TBC1D24 (TBC1 domain family member 24)
- TSC2 (TSC complex subunit 2)
- UGT1A6 (UDP glucuronosyltransferase family 1 member A6)
